Gene list: Portal fibroblast - Liver
Species: Homo sapiens
Database: Enrichr library HuBMAP ASCTplusB augmented 2022
Set type: marker genes of a cell type
Resource: https://hubmapconsortium.github.io/ccf-asct-reporter/

Genes (102):
- PDGFD (platelet derived growth factor D)
- MGP (matrix Gla protein)
- CTSK (cathepsin K)
- ADAMTS5 (ADAM metallopeptidase with thrombospondin type 1 motif 5)
- EFS (embryonal Fyn-associated substrate)
- COL1A2 (collagen type I alpha 2 chain)
- SLIT3 (slit guidance ligand 3)
- GJA5 (gap junction protein alpha 5)
- THY1 (Thy-1 cell surface antigen)
- ELN (elastin)
- DCHS1 (dachsous cadherin-related 1)
- ITGBL1 (integrin subunit beta like 1)
- LRRC32 (leucine rich repeat containing 32)
- TMEM255B (transmembrane protein 255B)
- IRAG1 (inositol 1,4,5-triphosphate receptor associated 1)
- ADGRA2 (adhesion G protein-coupled receptor A2)
- CALHM5 (calcium homeostasis modulator family member 5)
- POSTN (periostin)
- COL6A2 (collagen type VI alpha 2 chain)
- AEBP1 (AE binding protein 1)
- COL15A1 (collagen type XV alpha 1 chain)
- CCN4 (cellular communication network factor 4)
- ACVRL1 (activin A receptor like type 1)
- LRRC17 (leucine rich repeat containing 17)
- COL4A1 (collagen type IV alpha 1 chain)
- PLAC9 (placenta associated 9)
- COL6A3 (collagen type VI alpha 3 chain)
- ISLR (immunoglobulin superfamily containing leucine rich repeat)
- SSC5D (scavenger receptor cysteine rich family member with 5 domains)
- PAMR1 (peptidase domain containing associated with muscle regeneration 1)
- SGIP1 (SH3GL interacting endocytic adaptor 1)
- EDNRA (endothelin receptor type A)
- COL4A2 (collagen type IV alpha 2 chain)
- CLEC11A (C-type lectin domain containing 11A)
- LHFPL6 (LHFPL tetraspan subfamily member 6)
- LZTS1 (leucine zipper tumor suppressor 1)
- DCLK2 (doublecortin like kinase 2)
- RGS4 (regulator of G protein signaling 4)
- MMP2 (matrix metallopeptidase 2)
- APLNR (apelin receptor)
- TMEM119 (transmembrane protein 119)
- LAMA2 (laminin subunit alpha 2)
- HOXB3 (homeobox B3)
- SULF1 (sulfatase 1)
- GAS1 (growth arrest specific 1)
- COL5A1 (collagen type V alpha 1 chain)
- LUM (lumican)
- NID2 (nidogen 2)
- CD34 (CD34 molecule)
- MFAP4 (microfibril associated protein 4)
- PXDN (peroxidasin)
- CNRIP1 (cannabinoid receptor interacting protein 1)
- COL1A1 (collagen type I alpha 1 chain)
- SH3RF3 (SH3 domain containing ring finger 3)
- FAP (fibroblast activation protein alpha)
- ADAMTS12 (ADAM metallopeptidase with thrombospondin type 1 motif 12)
- NOTCH3 (notch receptor 3)
- TMEM26 (transmembrane protein 26)
- PTN (pleiotrophin)
- TSHZ3 (teashirt zinc finger homeobox 3)
- HOXB2 (homeobox B2)
- EPHA3 (EPH receptor A3)
- FBXL7 (F-box and leucine rich repeat protein 7)
- ADAMTSL1 (ADAMTS like 1)
- MAPK10 (mitogen-activated protein kinase 10)
- TCEAL7 (transcription elongation factor A like 7)
- ROR2 (ROR family WNT receptor 2)
- UNC5C (unc-5 netrin receptor C)
- COX7A1 (cytochrome c oxidase subunit 7A1)
- PTGDS (prostaglandin D2 synthase)
- PRKG1 (protein kinase cGMP-dependent 1)
- MXRA5 (matrix remodeling associated 5)
- CD248 (CD248 molecule)
- TNC (tenascin C)
- GLI3 (GLI family zinc finger 3)
- ZNF521 (zinc finger protein 521)
- HEYL (hes related family bHLH transcription factor with YRPW motif like)
- CACNA1C (calcium voltage-gated channel subunit alpha1 C)
- NDN (necdin, MAGE family member)
- C1QTNF5 (C1q and TNF related 5)
- COL3A1 (collagen type III alpha 1 chain)
- RHOJ (ras homolog family member J)
- CCN2 (cellular communication network factor 2)
- GYPC (glycophorin C (Gerbich blood group))
- MRC2 (mannose receptor C-type 2)
- VEGFC (vascular endothelial growth factor C)
- FOXF1 (forkhead box F1)
- GLT8D2 (glycosyltransferase 8 domain containing 2)
- PCDH18 (protocadherin 18)
- LTBP2 (latent transforming growth factor beta binding protein 2)
- TMEM204 (transmembrane protein 204)
- DPYSL3 (dihydropyrimidinase like 3)
- LMOD1 (leiomodin 1)
- CHST1 (carbohydrate sulfotransferase 1)
- PLVAP (plasmalemma vesicle associated protein)
- SGCD (sarcoglycan delta)
- FNDC1 (fibronectin type III domain containing 1)
- THBS2 (thrombospondin 2)
- MSC (musculin)
- CDH11 (cadherin 11)
- FBLN2 (fibulin 2)
- DACT1 (dishevelled binding antagonist of beta catenin 1)
